Phenotype: Sulfite oxidase deficiency
Organism: Homo sapiens
Source: Human Phenotype Ontology gene annotations
Abnormally reduced sulfite oxidase level.
Identifier: HP:0003643
Parent terms: is a Abnormal circulating enzyme concentration or activity

Genes with this phenotype in their diseases (3):
- GPHN (gephyrin): sulfite oxidase deficiency due to molybdenum cofactor deficiency type C (OMIM:615501, 1/1)
- MOCS1 (molybdenum cofactor synthesis 1): sulfite oxidase deficiency due to molybdenum cofactor deficiency type A (OMIM:252150)
- SUOX: isolated sulfite oxidase deficiency (OMIM:272300, 1/1)

Genes in whose patients this phenotype was looked for and not seen (1):
- MOCS3 (molybdenum cofactor synthesis 3): Molybdenum cofactor deficiency, type B2 (OMIM:621373, 0/1)
